Pathway: N-cadherin signaling events
Species: Rattus norvegicus
Database: NCI-Nature Pathway Interaction Database, Enrichment Map gene sets
Note: members projected from human orthologs

Genes (30):
- Ptpn11 (protein tyrosine phosphatase, non-receptor type 11)
- Dagla (diacylglycerol lipase, alpha)
- Ptpn1 (protein tyrosine phosphatase, non-receptor type 1)
- Gsn (gelsolin)
- Rhoa (ras homolog family member A)
- Myl2 (myosin light chain 2)
- Cnr1 (cannabinoid receptor 1)
- Daglb (diacylglycerol lipase, beta)
- Lrp5 (LDL receptor related protein 5)
- Fgfr1 (Fibroblast growth factor receptor 1)
- Axin1 (axin 1)
- Ctnna1 (catenin alpha 1)
- Jup (junction plakoglobin)
- Gap43 (growth associated protein 43)
- Rac1 (Rac family small GTPase 1)
- Kif5b (kinesin family member 5B)
- Ctnnd1 (catenin delta 1)
- Gria2 (glutamate ionotropic receptor AMPA type subunit 2)
- Camk2g (calcium/calmodulin-dependent protein kinase II gamma)
- Ctnnb1 (catenin beta 1)
- Cttn (cortactin)
- Mapk8 (mitogen-activated protein kinase 8)
- Dctn1 (dynactin subunit 1)
- Pip5k1c (phosphatidylinositol-4-phosphate 5-kinase type 1 gamma)
- Mapre1 (microtubule-associated protein, RP/EB family, member 1)
- Cdh2 (cadherin 2)
- Plcg1 (phospholipase C, gamma 1)
- Fer (FER tyrosine kinase)
- Gja1 (gap junction protein, alpha 1)
- Pik3r1 (phosphoinositide-3-kinase regulatory subunit 1)
